Streptomyces flavovirens: curated Gene Ontology annotations
Source: UniProt-GOA
Evidence codes: IPI physical interaction

identical protein binding (molecular function, GO:0042802)
- traR (HTH gntR-type domain-containing protein): enables, IPI with UniProtKB:G0KUD5 PMID:18723611

sequence-specific DNA binding (molecular function, GO:0043565)
- traR: enables, IPI with RefSeq:NC_001425.2 PMID:7961501

protein-DNA complex (cellular component, GO:0032993)
- traR: part of, IPI with RefSeq:NC_001425.2 PMID:7961501
